Regulator: Pa2g4 (proliferation-associated 2G4)
Species: Mus musculus
Database: RegNetwork

Targets (36):
Gar1, Nop56, Rpf2, Nhp2, Wdr36, Cct5, Ftsj3, Pno1, Emg1, Ruvbl1, Kars1, Hspd1, Nop58, Ptprf, Brix1, Tsr1, Bysl, Nip7, C1qbp, Mybbp1a, Pwp2, Dkc1, Eif2s1, Tcp1, Cct3,
Rpl4, Nop2, Prmt5, Cct2, Utp4, Fbl, Impdh2, Cct7, Farsa, Polr1c, Srm
